# cation binding (part 1 of 2)

Organism: Homo sapiens
Source: Harmonizome dataset GO Molecular Function Annotations 2015
Set type: molecular function

Interacting selectively and non-covalently with cations, charged atoms or groups of atoms with a net positive charge. (Gene Ontology, GO_0043169)

Genes (3994):
AARS1 AARS2 AASDHPPT ABAT ABL1 ABL2 ABLIM1 ABLIM2 ABLIM3 ABO ACACA ACACB ACAP1 ACAP2 ACAP3 ACAT1 ACE ACE2 ACHE ACLY ACMSD ACO1 ACO2 ACP3 ACP5
ACP7 ACR ACSM1 ACSM2A ACSM2B ACSM3 ACSM4 ACSM5 ACSM6 ACSS1 ACSS2 ACTN1 ACTN2 ACTN3 ACTN4 ACVR1 ACVR1B ACVR1C ACVR2A ACVR2B ACVRL1 ACY1 ACY3 ADA ADA2
ADAM10 ADAM11 ADAM12 ADAM15 ADAM17 ADAM18 ADAM19 ADAM2 ADAM20 ADAM21 ADAM22 ADAM23 ADAM28 ADAM29 ADAM30 ADAM32 ADAM33 ADAM7 ADAM8 ADAM9 ADAMDEC1 ADAMTS1 ADAMTS10 ADAMTS12 ADAMTS13
ADAMTS14 ADAMTS15 ADAMTS16 ADAMTS17 ADAMTS18 ADAMTS19 ADAMTS2 ADAMTS20 ADAMTS3 ADAMTS4 ADAMTS5 ADAMTS6 ADAMTS7 ADAMTS8 ADAMTS9 ADAMTSL1 ADAMTSL2 ADAMTSL3 ADAMTSL5 ADAP1 ADAP2 ADAR ADARB1 ADARB2 ADAT1
ADAT2 ADAT3 ADCY1 ADCY10 ADCY2 ADCY3 ADCY4 ADCY5 ADCY6 ADCY7 ADCY8 ADCY9 ADGB ADGRE1 ADGRE2 ADGRE3 ADGRE5 ADGRL4 ADGRV1 ADH1A ADH1B ADH1C ADH4 ADH5 ADH6
ADH7 ADHFE1 ADI1 ADK ADNP ADNP2 ADO ADPGK ADPRH ADPRHL1 ADPRM ADPRS ADRB1 ADSS1 ADSS2 AEBP1 AEBP2 AFG3L2 AFP AGAP1 AGAP11 AGAP2 AGAP3 AGAP4 AGAP5
AGAP6 AGAP7P AGAP9 AGBL1 AGBL2 AGBL3 AGBL4 AGBL5 AGFG1 AGFG2 AGMAT AGMO AGO2 AGRN AGTPBP1 AICDA AIF1 AIF1L AIFM3 AIRE AJUBA AKAP13 AKAP8 AKAP8L ALAD
ALAS2 ALB ALKBH1 ALKBH2 ALKBH3 ALKBH4 ALKBH5 ALKBH6 ALKBH7 ALKBH8 ALOX12 ALOX12B ALOX15 ALOX15B ALOX5 ALOXE3 ALPG ALPI ALPL ALPP AMDHD1 AMDHD2 AMFR AMHR2 AMPD1
AMPD2 AMPD3 AMY2A AMY2B AMZ1 AMZ2 ANAPC11 ANG ANGPT2 ANKEF1 ANKFY1 ANKIB1 ANKMY1 ANKMY2 ANKZF1 ANPEP ANTXR1 ANTXR2 ANTXRL ANXA1 ANXA10 ANXA11 ANXA13 ANXA2 ANXA3
ANXA4 ANXA5 ANXA6 ANXA7 ANXA8 ANXA8L1 ANXA9 AOC1 AOC2 AOC3 AOPEP AOX1 APCS APEX1 APEX2 APIP APLF APLP1 APLP2 APOA1 APOA2 APOA5 APOBEC1 APOBEC2 APOBEC3B
APOBEC3C APOBEC3F APOBEC3G APOBEC3H APOBEC4 APOC1 APOE APP APRT APTX AR ARAF ARAP1 ARAP2 ARAP3 ARFGAP1 ARFGAP2 ARFGAP3 ARG1 ARG2 ARHGAP29 ARHGAP45 ARHGEF2 ARHGEF28 ARID2
ARIH1 ARIH2 ARK2C ARL1 ARL3 ARL6 ARMC1 ARSA ARSB ARSD ARSF ARSG ARSH ARSI ARSJ ARSK ARSL ASAP1 ASAP2 ASAP3 ASGR1 ASH1L ASH2L ASPA ASPH
ASPHD2 ASPN ASTL ASXL1 ASXL2 ASXL3 ATF2 ATF7 ATMIN ATOX1 ATP10A ATP10B ATP10D ATP11A ATP11B ATP11C ATP12A ATP13A1 ATP13A2 ATP13A3 ATP13A4 ATP13A5 ATP1A1 ATP1A2 ATP1A3
ATP1A4 ATP23 ATP2A1 ATP2A2 ATP2A3 ATP2B1 ATP2B2 ATP2B3 ATP2B4 ATP2C1 ATP2C2 ATP4A ATP7A ATP7B ATP8A1 ATP8A2 ATP8B1 ATP8B2 ATP8B3 ATP8B4 ATP9A ATP9B ATRX ATXN7L3 AURKB
B3GAT1 B3GAT2 B3GAT3 B3GNT1 B4GALT1 B4GALT2 B4GALT3 B4GALT4 B4GALT5 B4GALT6 B4GALT7 BAK1 BARD1 BAZ1A BAZ1B BAZ2A BAZ2B BBOX1 BCHE BCKDHA BCL11A BCL11B BCL6 BCL6B BCO1
BCO2 BEX3 BFAR BGLAP BHMT BHMT2 BIRC2 BIRC3 BIRC5 BIRC7 BIRC8 BKGD BLVRA BMP1 BMPR1A BMPR1B BMPR2 BMX BNC1 BNC2 BNIP2 BPNT1 BPNT2 BPTF BRAF
BRAP BRCA1 BRCC3 BRD1 BRF1 BRF2 BRIP1 BRPF1 BRPF3 BRSK1 BRSK2 BSN BSPRY BTK C1GALT1 C1R C1S C2 C2CD4A C2CD4B C2CD5 CA1 CA12 CA13 CA14
CA2 CA3 CA4 CA5A CA5B CA6 CA7 CA8 CA9 CABP1 CABP2 CABP4 CABP5 CABP7 CABS1 CABYR CACNA1A CACNA1B CACNA1C CACNA1D CACNA1E CACNA1F CACNA1H CACNA1S CACNA2D1
CACNA2D2 CACNA2D3 CACNA2D4 CAD CADPS CADPS2 CALB1 CALB2 CALML3 CALML4 CALML5 CALML6 CALN1 CALR CALR3 CALU CAMKK2 CANT1 CANX CAPN1 CAPN11 CAPN12 CAPN13 CAPN14 CAPN15
CAPN2 CAPN3 CAPN8 CAPN9 CAPNS1 CAPNS2 CAPS CAPS2 CAPSL CARNS1 CARS1 CARS2 CASQ1 CASQ2 CASZ1 CAT CBFA2T2 CBFA2T3 CBL CBLB CBLC CBLL1 CBLL2 CCBE1 CCDC47
CCNB1IP1 CCS CD209 CD248 CD4 CD69 CD93 CDA CDADC1 CDC42BPA CDC42BPB CDC42BPG CDC7 CDH1 CDH10 CDH11 CDH12 CDH13 CDH15 CDH16 CDH17 CDH18 CDH19 CDH2 CDH20
CDH22 CDH23 CDH24 CDH26 CDH3 CDH4 CDH5 CDH6 CDH7 CDH8 CDH9 CDHR1 CDHR2 CDHR3 CDHR4 CDHR5 CDIPT CDK15 CDK2 CDK5R1 CDK5RAP1 CDKAL1 CDKN1A CDO1 CELA1
CELSR1 CELSR2 CELSR3 CEP104 CEPT1 CERK CETN1 CETN2 CETN3 CETP CFI CGAS CGREF1 CGRRF1 CH25H CHAMP1 CHD3 CHD4 CHD5 CHEK2 CHFR CHKA CHMP1A CHMP2A CHN1
CHN2 CHORDC1 CHP1 CHP2 CHPF CHPT1 CHRM3 CHRNA1 CHRNA2 CHRNA3 CHRNA4 CHRNB1 CHRNB2 CHRNB3 CHRND CHSY1 CHSY3 CHURC1 CHURC1-FNTB CIAO2A CIAO3 CIAPIN1 CIB1 CIB2 CIB3
CIB4 CILK1 CISD1 CISD2 CISD3 CIT CIZ1 CLCA1 CLCA2 CLCA4 CLCNKA CLCNKB CLEC17A CLEC3B CLEC4M CLEC7A CLGN CLIP1 CLPX CLSTN1 CLSTN2 CLSTN3 CLXN CLYBL CMC1
CNBP CNDP1 CNDP2 CNOT4 CNOT6 CNOT6L CNOT7 CNOT8 COL10A1 COL11A1 COL11A2 COL18A1 COL1A1 COL1A2 COL27A1 COL2A1 COL3A1 COL5A1 COL5A2 COL9A1 COLEC12 COMMD1 COMMD3-BMI1 COMP COMT
COP1 COPS5 COQ7 COX11 COX17 COX5A COX5B CP CPA1 CPA2 CPA3 CPA4 CPA5 CPA6 CPB1 CPB2 CPD CPE CPEB1 CPM CPN1 CPNE6 CPO CPPED1 CPQ
CPS1 CPSF3 CPSF4 CPSF4L CPXCR1 CPXM1 CPXM2 CPZ CRACR2A CRACR2B CRB1 CRB2 CRBN CREB5 CREBBP CRELD1 CRELD2 CRIP1 CRIP2 CRIP3 CRNN CRP CRTAC1 CRYAB CRYZ
CRYZL1 CSGALNACT1 CSGALNACT2 CSH1 CSHL1 CSN2 CSNK1G2 CSNK2B CSRP1 CSRP2 CSRP3 CTCF CTCFL CTDSP1 CTDSP2 CTDSPL CUBN CUL9 CUTC CXXC1 CXXC5 CYB561 CYB561A3 CYB561D1 CYB561D2
CYB5A CYB5B CYB5D1 CYB5R3 CYB5R4 CYBA CYBB CYBRD1 CYC1 CYCS CYGB CYLD CYP11A1 CYP11B1 CYP11B2 CYP17A1 CYP19A1 CYP1A1 CYP1A2 CYP1B1 CYP20A1 CYP21A2 CYP24A1 CYP26A1 CYP26B1
CYP26C1 CYP27A1 CYP27B1 CYP27C1 CYP2A13 CYP2A6 CYP2A7 CYP2B6 CYP2C18 CYP2C19 CYP2C8 CYP2C9 CYP2D6 CYP2E1 CYP2F1 CYP2J2 CYP2R1 CYP2S1 CYP2U1 CYP2W1 CYP39A1 CYP3A4 CYP3A43 CYP3A5 CYP3A7
CYP46A1 CYP4A11 CYP4A22 CYP4B1 CYP4F11 CYP4F12 CYP4F2 CYP4F22 CYP4F3 CYP4F8 CYP4V2 CYP4X1 CYP4Z1 CYP51A1 CYP7A1 CYP7B1 CYP8B1 DAG1 DAGLA DAGLB DBF4 DBF4B DBH DBR1 DCHS1
DCHS2 DCP2 DCST1 DCT DCTD DCTPP1 DDAH1 DDHD1 DDHD2 DDR1 DDX11 DDX41 DDX59 DEAF1 DEF8 DGCR8 DGKA DGKB DGKD DGKE DGKG DGKH DGKI DGKK DGKQ
DGKZ DHH DHTKD1 DHX57 DHX58 DICER1 DIDO1 DIS3L2 DLD DLK2 DLL1 DLL4 DMAC2L DMD DMP1 DMPK DMRT1 DMRT2 DMRT3 DMRTA1 DMRTA2 DMRTB1 DMRTC2 DNA2 DNAH7
DNAJA1 DNAJA2 DNAJA3 DNAJA4 DNAJC21 DNAJC24 DNASE1L2 DNASE1L3 DNER DNLZ DNMT1 DNMT3A DNMT3B DNMT3L DNPEP DNTT DOC2A DOC2B DOHH DPEP1 DPEP2 DPEP3 DPF1 DPF2 DPF3
DPH3 DPH3P1 DPP3 DPYD DPYS DRC8 DRD1 DRD2 DRD3 DRD4 DRD5 DROSHA DRP2 DSC1 DSC2 DSC3 DSG1 DSG2 DSG3 DSG4 DSPP DST DTD1 DTNA DTNB
DTX1 DTX2 DTX3 DTX3L DTX4 DUOX1 DUOX2 DUS3L DUSP12 DUT DXO DYRK2 DYRK3 DYRK4 DYSF DYTN DZANK1 DZIP1 DZIP1L DZIP3 E4F1 EBF1 EBF2 EBF3 EBF4
ECE1 ECE2 ECEL1 EDEM1 EDEM2 EDEM3 EDIL3 EEA1 EFCAB11 EFCAB12 EFCAB14 EFCAB3 EFCAB5 EFCAB6 EFCAB7 EFCAB9 EFCC1 EFEMP1 EFEMP2 EFHB EFHC1 EFHC2 EFHD1 EFHD2 EGF
EGFL6 EGFL7 EGFL8 EGLN1 EGLN2 EGLN3 EGR1 EGR2 EGR3 EGR4 EHD1 EHD2 EHD3 EHD4 EHMT1 EHMT2 EIF2S2 ELAC1 ELAC2 ELOF1 ELP3 EME1 EML1 ENDOD1 ENDOG
ENDOU ENDOV ENO1 ENO2 ENO3 ENOPH1 ENOSF1 ENPEP ENPP1 ENPP2 ENPP3 ENPP4 ENPP5 ENTPD7 ENTPD8 EP300 EPDR1 EPHX2 EPS15 EPS15L1 EPX ERAP1 ERAP2 ERCC2 ERCC5
ERI1 ERI2 ERI3 ERMP1 ERN1 ERN2 ESCO1 ESCO2 ESR1 ESR2 ESRRA ESRRB ESRRG ESYT1 ESYT2 ESYT3 ETFDH ETHE1 EWSR1 EXD3 EXO1 EXO5 EXOG EXT1 EXT2
EXTL2 EXTL3 EYA1 EYA2 EYA3 EYA4 EYS F10 F13A1 F2 F5 F7 F8 F9 FA2H FAAP20 FADS1 FADS2 FADS3 FAH FAHD1 FAHD2A FAHD2B FAM170A FAM20C
FAM90A1 FAN1 FANCL FARS2 FARSB FASN FAT1 FAT2 FAT3 FAT4 FAXDC2 FBLIM1 FBLN1 FBLN2 FBLN5 FBLN7 FBN1 FBN2 FBN3 FBP1 FBP2 FBXL19 FBXL5 FBXO11 FBXO30
FBXO40 FBXO43 FBXO5 FCER2 FCN1 FDPS FDX1 FDX2 FDXACB1 FECH FEN1 FEZF1 FEZF2 FGD1 FGD2 FGD3 FGD4 FGD5 FGD6 FGG FHL1 FHL2 FHL3 FHL5 FIBCD1
FIGNL1 FIZ1 FKBP10 FKBP14 FKBP7 FKBP8 FKBP9 FLG FLG2 FLYWCH1 FOLH1 FOLH1B FOXK2 FOXP1 FOXP2 FOXP3 FOXP4 FRAS1 FREM1 FREM2 FREM3 FRRS1 FSCB FSTL1 FSTL4
FSTL5 FTH1 FTHL17 FTL FTMT FTO FURIN FUS FXN FYCO1 FYN G2E3 GALNS GALNT1 GALNT10 GALNT11 GALNT12 GALNT13 GALNT14 GALNT15 GALNT16 GALNT17 GALNT18 GALNT2 GALNT3
GALNT5 GALNT6 GALNT7 GALNT8 GALNT9 GALNTL5 GALNTL6 GALT GART GAS6 GATA1 GATA2 GATA3 GATA4 GATA5 GATA6 GATAD1 GATAD2A GATAD2B GBE1 GBGT1 GCA GCH1 GCK GCLC
GCM1 GCM2 GDA GDE1 GDPD1 GDPD2 GDPD3 GDPD4 GEM GEN1 GET3 GFI1 GFI1B GGPS1 GH1 GIT1 GIT2 GLI1 GLI2 GLI3 GLI4 GLIS1 GLIS2 GLIS3 GLO1
GLRA1 GLRA2 GLRA3 GLRA4 GLRB GLRX2 GLRX3 GLRX5 GLUD1 GLUD2 GLUL GMEB1 GMEB2 GMIP GMPR GMPR2 GNA11 GNA12 GNA13 GNA14 GNA15 GNAI1 GNAI2 GNAI3 GNAL
GNAO1 GNAQ GNAS GNAT1 GNAT2 GNAT3 GNAZ GNE GNMT GNPTAB GNS GPATCH8 GPC1 GPD2 GPHN GPR119 GPR12 GPR143 GPR39 GRIN1 GRIN2A GRIN2B GRIN3A GRIN3B GRM7
GSN GSR GSS GTF2B GTF2E1 GTF2H3 GTF3A GTPBP10 GTPBP6 GTPBP8 GTSF1 GTSF1L GUCA1A GUCA1B GUCA1C GUCY1B1 GYG1 GZF1 HAAO HACL1 HACL2 HAGH HAGHL HARBI1 HBB
HBD HBE1 HBG1 HBG2 HBM HBQ1 HBZ HCCS HDAC4 HDAC5 HDAC6 HDAC7 HDAC8 HDAC9 HDDC3 HDHD2 HECTD1 HEG1 HELZ2 HENMT1 HEPH HEPHL1 HERC2 HGD HGS
HHIP HIC1 HIC2 HIF1AN HINFP HIVEP1 HIVEP2 HIVEP3 HLTF HMCN1 HMGCL HMGCLL1 HMOX1 HMOX2 HNF4A HNF4G HPCA HPCAL1 HPCAL4 HPD HPDL HPGDS HPRT1 HPX HR
HRC HRG HRH1 HRH2 HRH3 HRH4 HRNR HSCB HSP90B1 HSPA5 HSPG2 HTN3 HTR1B HTR1D HTR1E HTR1F HTR2A HTR2B HTR2C HTR3A IDE IDH1 IDH2 IDH3A IDH3B
IDH3G IDI1 IDI2 IDO1 IDO2 IDS IFIH1 IFT25 IGFBP3 IGHMBP2 IHH IKBKG IKZF1 IKZF2 IKZF3 IKZF4 IKZF5 IL1A ILKAP IMPA1 IMPA2 IMPDH1 IMPDH2 ING1 ING2
ING3 ING4 ING5 INO80B INPP1 INPP5B INSM1 INSM2 INTS12 IQGAP1 IRAK3 IRAK4 IREB2 IRF2BP1 IRF2BP2 IRF2BPL ISCA1 ISCA2 ISCU ISG20 ISL1 ISL2 ITGA1 ITGA10 ITGA11
ITGA2 ITGA2B ITGA3 ITGA4 ITGA5 ITGA6 ITGA7 ITGA8 ITGA9 ITGAD ITGAE ITGAL ITGAM ITGAV ITGAX ITGB1 ITGB1BP2 ITGB2 ITGB7 ITIH1 ITK ITPA ITPK1 ITSN1 ITSN2
JADE1 JADE2 JADE3 JAG1 JAG2 JAZF1 JCHAIN JMJD1C JMJD6 KALRN KARS1 KAT5 KAT6A KAT6B KAT7 KAT8 KCMF1 KCNA4 KCND1 KCND2 KCND3 KCNIP1 KCNIP2 KCNIP3 KCNIP4
KCNJ11 KCNMA1 KDM1B KDM2A KDM2B KDM3A KDM3B KDM4A KDM4B KDM4C KDM4D KDM4E KDM5A KDM5B KDM5C KDM5D KDM6A KDM6B KDM7A KDM8 KEL KIN KIT KLF1 KLF10
KLF11 KLF12 KLF13 KLF15 KLF16 KLF17 KLF2 KLF3 KLF4 KLF5 KLF6 KLF7 KLF8 KLF9 KLK4 KMT2A KMT2B KMT2C KMT2D KMT2E KNG1 KPNB1 KSR1 KSR2 L3MBTL1
L3MBTL2 L3MBTL4 LACTB2 LALBA LANCL1 LAP3 LARGE1 LARGE2 LASP1 LATS1 LATS2 LCN2 LCP1 LDB3 LDLR LENG9 LETM1 LFNG LHPP LHX1 LHX2 LHX3 LHX4 LHX5 LHX6
LHX8 LHX9 LIAS LIG1 LIG3 LIG4 LIMA1 LIMCH1 LIMD1 LIMD2 LIMK1 LIMK2 LIMS1 LIMS2 LIN28A LIN28B LMAN1 LMAN2 LMAN2L LMCD1 LMLN LMO1 LMO2 LMO3 LMO4
LMO7 LMX1A LMX1B LNPEP LNPK LNX1 LNX2 LONRF1 LONRF2 LONRF3 LOX LOXL1 LOXL2 LOXL3 LOXL4 LPCAT1 LPCAT2 LPO LPP LPXN LRP1 LRP1B LRP2 LRP4 LRP8
LRRK1 LRSAM1 LTA4H LTBP1 LTBP2 LTBP3 LTBP4 LTF LTN1 LVRN LYAR MACF1 MAN1A1 MAN1A2 MAN1B1 MAN1C1 MAN2A1 MAN2A2 MAN2B1 MAN2B2 MAN2C1 MAP2K5 MAP2K7 MAP3K1 MAP3K13
MAP3K15 MAP3K2 MAP3K20 MAP3K3 MAP3K4 MAP3K5 MAP3K6 MAP3K7 MAP3K8 MAPDA MAPK12 MARCHF1 MARCHF10 MARCHF11 MARCHF2 MARCHF3 MARCHF4 MARCHF5 MARCHF6 MARCHF7 MARCHF8 MARCHF9 MARK1 MARK2 MASP1
MASP2 MAST1 MAST2 MAST3 MAST4 MAT1A MAT2A MATN2 MATR3 MAZ MB MBD1 MBL2 MBLAC1 MBLAC2 MBNL1 MBNL2 MBNL3 MBTD1 MBTPS2 MCCC1 MCEE MCFD2 MCM10 MCM2
MCTP1 MCTP2 MDM2 MDM4 MDP1 ME1 ME2 ME3 MECOM MECR MEFV MEGF6 MEGF8 MELK MELTF MEP1A MEP1B METAP1 METAP1D METAP2 METTL17 MEX3A MEX3B MEX3C MEX3D
MFNG MGAT1 MGAT4A MGAT4B MGAT4C MGAT5B MGMT MGP MGRN1 MIB1 MIB2 MICAL1 MICAL2 MICAL3 MICALL1 MICALL2 MICU1 MICU2 MICU3 MID1 MID2 MIOX MIPEP MKNK2 MKRN1
MKRN2 MKRN3 MLLT10 MLLT6 MLPH MME MMEL1 MMP1 MMP10 MMP11 MMP12 MMP13 MMP14 MMP15 MMP16 MMP17 MMP19 MMP2 MMP20 MMP21 MMP23B MMP24 MMP25 MMP26 MMP27
MMP28 MMP3 MMP7 MMP8 MMP9 MMUT MNAT1 MOB1A MOB1B MOB2 MOB3A MOB3B MOB3C MOB4 MOCOS MOCS1 MOCS3 MORC1 MORC2 MORC3 MORC4 MOV10L1 MOXD1 MPI MPO
MPPE1 MPPED2 MRE11 MSH2 MSH6 MSL2 MSMO1 MSRB1 MSRB2 MSRB3 MSS51 MT-CO1 MT-CO2 MT-CYB MT1A MT1B MT1E MT1F MT1G MT1H MT1HL1 MT1M MT1X MT2A MT3
MT4 MTA1 MTA2 MTA3 MTARC1 MTARC2 MTF1 MTF2 MTG2 MTHFD2 MTMR3 MTMR4 MTPAP MTR MTRR MUL1 MUS81 MUTYH MYBPC3 MYCBP2 MYL1 MYL10 MYL11 MYL12A MYL12B
MYL2 MYL3 MYL4 MYL5 MYL6 MYL6B MYL7 MYL9 MYLIP MYLK MYNN MYO5A MYO9A MYO9B MYRIP MYSM1 MYT1 MYT1L MZF1 NAALAD2 NAALADL1 NADK NAIP NANOS1 NANOS2
NANOS3 NAPEPLD NAXE NBR1 NCALD NCAN NCS1 NDOR1 NDUFAB1 NDUFS1 NDUFS2 NDUFS7 NDUFS8 NDUFV1 NDUFV2 NECAB1 NECAB2 NECAB3 NEIL1 NEIL2 NEIL3 NEK1 NEK10 NEK11 NEK2
NEK3 NEK4 NEK5 NEK6 NEK7 NEK8 NEK9 NELL1 NELL2 NENF NEURL1 NEURL1B NEURL3 NF1 NFS1 NFU1 NFX1 NFXL1 NGB NGLY1 NHLRC1 NID1 NID2 NIF3L1 NIM1K
NIN NINL NKD1 NKD2 NLK NLN NLRC4 NME1 NME3 NME4 NME6 NME7 NMRK1 NMRK2 NOAZFP NOB1 NOCT NOL3 NOS1 NOS2 NOS3 NOTCH1 NOTCH2 NOTCH3 NOTCH4
NOX1 NOX5 NPAS2 NPEPL1 NPEPPS NPLOC4 NPNT NPTX1 NPTX2 NPTXR NQO2 NR1D1 NR1D2 NR1H2 NR1H3 NR1H4 NR1I2 NR1I3 NR2C1 NR2C2 NR2E1 NR2E3 NR2F1 NR2F2 NR2F6
NR3C1 NR3C2 NR4A1 NR4A2 NR4A3 NR5A1 NR5A2 NR6A1 NRAP NRDC NRP1 NRP2 NRXN1 NRXN2 NRXN3 NSD1 NSD2 NSD3 NSF NSMCE1 NSMCE2 NT5C NT5C1A NT5C2 NT5C3A
NT5C3B NT5DC1 NT5DC2 NT5DC3 NT5DC4 NT5E NT5M NTHL1 NUAK1 NUAK2 NUBP1 NUBP2 NUBPL NUCB1 NUCB2 NUDT1 NUDT10 NUDT11 NUDT12 NUDT13 NUDT14 NUDT15 NUDT16 NUDT17 NUDT18
NUDT19 NUDT3 NUDT4 NUDT5 NUDT7 NUDT8 NUFIP1 NUP153 NUP42 OAS1 OAS2 OAS3 OBI1 OBSCN OC90 OCM OCM2 ODR4 OGDH OGDHL OGFOD1 OGFOD2 OGFOD3 OIT3 OLA1
OMA1 OPA1 OSGEP OSGEPL1 OSR1 OSR2 OTOF OTOP3 OTUD7A OTUD7B OVCH1 OVOL1 OVOL2 OVOL3 OXSR1 P2RX1 P2RX2 P2RX4 P2RX7 P3H1 P3H2 P3H3 P4HA1 P4HA2 P4HA3
P4HTM PADI1 PADI2 PADI3 PADI4 PADI6 PAH PAK3 PAM PAN3 PAPLN PAPOLA PAPOLB PAPOLG PAPPA PAPPA2 PARK7 PARN PARP1 PARP12 PATZ1 PC PCCA PCDH1 PCDH10
PCDH11X PCDH11Y PCDH12 PCDH15 PCDH17 PCDH18 PCDH19 PCDH20 PCDH7 PCDH8 PCDH9 PCDHA1 PCDHA10 PCDHA11 PCDHA12 PCDHA13 PCDHA2 PCDHA3 PCDHA4 PCDHA5 PCDHA6 PCDHA7 PCDHA8 PCDHA9 PCDHAC1

Link: http://amigo.geneontology.org/amigo/term/GO:0043169
